# PMC10815326__F7

Organism: Homo sapiens
Source: Harmonizome dataset PFOCR Pathway Figure Associations 2024
Set type: pathway
Association: protein-pathway associations extracted from figures in published literature
Measurement: association by literature curation

Different patterns of inflammatory gene activation in cerebral cortex and cerebellum of Npc1−/− mice (Pathway Figure Optical Character Recognition, )

Genes (10):
- CCL7 (C-C motif chemokine ligand 7)
- CKLF (chemokine like factor)
- CXCL10 (C-X-C motif chemokine ligand 10)
- CXCL12 (C-X-C motif chemokine ligand 12)
- CXCL3 (C-X-C motif chemokine ligand 3)
- CXCL6 (C-X-C motif chemokine ligand 6)
- EBI3 (Epstein-Barr virus induced 3)
- NPC1 (NPC intracellular cholesterol transporter 1)
- SPRED2 (sprouty related EVH1 domain containing 2)
- TLR4 (toll like receptor 4)

Study: PMC10815326
Link: https://pfocr.wikipathways.org/figures/PMC10815326__F7.html
